# serine transport

Organism: Canis lupus familiaris
Source: Gene Ontology annotations
Aspect: biological process
Evidence codes: IEA electronic annotation

The directed movement of L-serine, 2-amino-3-hydroxypropanoic acid, into, out of or within a cell, or between cells, by means of some agent such as a transporter or pore.

Genes annotated directly (1):
- SLC38A5 (solute carrier family 38 member 5): involved in, IEA

Further genes annotated to more specific terms (5):
- SLC1A4 (solute carrier family 1 member 4)
- SFXN3 (sideroflexin 3)
- SFXN2 (sideroflexin 2)
- SLC7A10 (solute carrier family 7 member 10)
- SFXN1 (sideroflexin 1)

Identifier: GO:0032329
Parent terms: is a neutral amino acid transport; is a carboxylic acid transport; is a nitrogen compound transport
Child terms with annotated genes: L-serine transport (3); D-serine transmembrane transport (1); serine import across plasma membrane (1); serine import into mitochondrion (3)
